# nutrition disease

Organism: Homo sapiens
Source: Rat Genome Database disease ontology annotations
Further genes annotated only to more specific terms: 1009
Evidence codes: ISO sequence orthology

An acquired metabolic disease that is characterized by an insufficient intake of food or of certain nutrients, by an inability of the body to absorb and use nutrients, or by overconsumption of certain foods.

Genes annotated directly (2):
- TFRC (transferrin receptor): ISO PMID:18373698
- HAP1 (huntingtin associated protein 1): ISO PMID:11971876

Identifier: DOID:374
Synonyms: Nutritional Disorder; nutritional disorders; Nutrition Disorder; nutrition disorders
Parent terms: is a acquired metabolic disease; is a Nutritional and Metabolic Diseases
Child terms with annotated genes: overnutrition (844); Wasting Syndrome (4); Infant Nutrition Disorders (1); Malnutrition (238)
